# FLI-06

Organism: Homo sapiens
Source: Probes & Drugs

Targets (10):
- CCNA1 (cyclin A1): biochemical pActivity 4.15
- PSEN1 (presenilin 1): cellular pActivity 5.64
- CDK2 (cyclin dependent kinase 2): biochemical pActivity 4.15
- CCNA2 (cyclin A2): biochemical pActivity 4.15
- PSENEN (presenilin enhancer, gamma-secretase subunit): cellular pActivity 5.64
- APH1A (aph-1A gamma-secretase subunit): cellular pActivity 5.64
- NCSTN (nicastrin): cellular pActivity 5.64
- APH1B (aph-1B gamma-secretase subunit): cellular pActivity 5.64
- PSEN2 (presenilin 2): cellular pActivity 5.64
- NOTCH1 (notch receptor 1): cellular pActivity 5.6
